Organism: Homo sapiens
Source: Enrichr library Descartes Cell Types and Tissue 2021
Set type: marker genes of a cell type
Resource: https://descartes.brotmanbaty.org/bbi/human-gene-expression-during-development/

Genes (89):
- LYPD5 (LY6/PLAUR domain containing 5)
- PSG6 (pregnancy specific beta-1-glycoprotein 6)
- CGB3 (chorionic gonadotropin subunit beta 3)
- LY6G6C (lymphocyte antigen 6 family member G6C)
- HSD3B1 (hydroxy-delta-5-steroid dehydrogenase, 3 beta- and steroid delta-isomerase 1)
- PSG8 (pregnancy specific beta-1-glycoprotein 8)
- ALPP (alkaline phosphatase, placental)
- CRH (corticotropin releasing hormone)
- IL22RA2 (interleukin 22 receptor subunit alpha 2)
- ZNF468 (zinc finger protein 468)
- ZNF117 (zinc finger protein 117)
- PSCA (prostate stem cell antigen)
- LINC00474 (long independently transcribed non-coding RNA 474)
- CSH2 (chorionic somatomammotropin hormone 2)
- ERV3-1 (endogenous retrovirus group 3 member 1, envelope)
- CRYBG2 (crystallin beta-gamma domain containing 2)
- LGALS14 (galectin 14)
- RYBP (RING1 and YY1 binding protein)
- MIR1199 (microRNA 1199)
- CPXM2 (carboxypeptidase X, M14 family member 2)
- PSG9 (pregnancy specific beta-1-glycoprotein 9)
- OLAH (oleoyl-ACP hydrolase)
- XKRX (XK related X-linked)
- CCK (cholecystokinin)
- SH2D5 (SH2 domain containing 5)
- MAN1C1 (mannosidase alpha class 1C member 1)
- SCNN1B (sodium channel epithelial 1 subunit beta)
- GH2 (growth hormone 2)
- POU2F3 (POU class 2 homeobox 3)
- TCL6 (T cell leukemia/lymphoma 6)
- HSD17B1 (hydroxysteroid 17-beta dehydrogenase 1)
- TFPI2 (tissue factor pathway inhibitor 2)
- EPHA8 (EPH receptor A8)
- TREML2 (triggering receptor expressed on myeloid cells like 2)
- HSPB8 (heat shock protein family B (small) member 8)
- TREML3P (triggering receptor expressed on myeloid cells like 3, pseudogene)
- HS3ST3B1 (heparan sulfate-glucosamine 3-sulfotransferase 3B1)
- ANKRD33 (ankyrin repeat domain 33)
- LINC00939 (long independently transcribed non-coding RNA 939)
- PSG5 (pregnancy specific beta-1-glycoprotein 5)
- PSG10P (pregnancy specific beta-1-glycoprotein 10, pseudogene)
- SDC1 (syndecan 1)
- SLC7A4 (solute carrier family 7 member 4)
- PRSS41 (serine protease 41)
- ANGPT2 (angiopoietin 2)
- TRPV6 (transient receptor potential cation channel subfamily V member 6)
- GDF15 (growth differentiation factor 15)
- KISS1 (KiSS-1 metastasis suppressor)
- CHODL (chondrolectin)
- TMEM54 (transmembrane protein 54)
- CAPN6 (calpain 6)
- CSHL1 (chorionic somatomammotropin hormone like 1)
- C4orf36 (chromosome 4 open reading frame 36)
- PSG2 (pregnancy specific beta-1-glycoprotein 2)
- INSL4 (insulin like 4)
- LINC00967 (long independently transcribed non-coding RNA 967)
- BPGM (bisphosphoglycerate mutase)
- CSH1 (chorionic somatomammotropin hormone 1)
- CCSAP (centriole, cilia and spindle associated protein)
- HOPX (HOP homeobox)
- SLC26A7 (solute carrier family 26 member 7)
- AFF1 (ALF transcription elongation factor 1)
- NECTIN3 (nectin cell adhesion molecule 3)
- GH1 (growth hormone 1)
- TCHH (trichohyalin)
- CGA (glycoprotein hormones, alpha polypeptide)
- HSPD1P11 (heat shock protein family D (Hsp60) member 1 pseudogene 11)
- SEMA3B (semaphorin 3B)
- PSG7 (pregnancy specific beta-1-glycoprotein 7)
- MOCS3 (molybdenum cofactor synthesis 3)
- PSG1 (pregnancy specific beta-1-glycoprotein 1)
- ADHFE1 (alcohol dehydrogenase iron containing 1)
- PLAC4 (placenta associated 4)
- TPRXL (tetrapeptide repeat homeobox like (pseudogene))
- CYP19A1 (cytochrome P450 family 19 subfamily A member 1)
- SMCO2 (single-pass membrane protein with coiled-coil domains 2)
- LINC00482 (long independently transcribed non-coding RNA 482)
- PSG4 (pregnancy specific beta-1-glycoprotein 4)
- LGALS13 (galectin 13)
- PLCE1-AS1 (PLCE1 antisense RNA 1)
- PSG11 (pregnancy specific beta-1-glycoprotein 11)
- HSD11B2 (hydroxysteroid 11-beta dehydrogenase 2)
- LINC03147 (long independently transcribed non-coding RNA 3147)
- RHOBTB3 (Rho related BTB domain containing 3)
- PSG3 (pregnancy specific beta-1-glycoprotein 3)
- ENDOU (endonuclease, poly(U) specific)
- DEPDC1B (DEP domain containing 1B)
- LGALS16 (galectin 16)
- INHBA (inhibin subunit beta A)

Gene list: Trophoblast giant cells in Placenta
